dendrite guidance (GO:0070983)
Danio rerio, FishEnrichr library GO Biological Process GeneRIF

Set type: genes linked to the term through PubMed papers that mention both

Genes (13):
dcc top2b cdo1 notum2 lama1 gdnfa foxp2 ptk2ab ntn1a sema5a robo3 cntn2 plxna3
